negative regulation of nodal signaling pathway involved in determination of lateral mesoderm left/right asymmetry (GO:1900176)
Homo sapiens, miEAA, GO Annotations indirect mature

microRNAs (20):
hsa-miR-4325 hsa-miR-367-3p hsa-miR-6776-5p hsa-miR-661 hsa-miR-542-3p hsa-miR-363-3p hsa-miR-4701-3p hsa-miR-6512-3p hsa-miR-1262 hsa-miR-92b-3p hsa-miR-6720-5p hsa-miR-32-5p hsa-miR-6742-3p hsa-miR-766-3p hsa-miR-6849-3p hsa-miR-6736-5p hsa-miR-92a-3p hsa-miR-508-5p hsa-miR-25-3p hsa-miR-7703
